Congenital hemihypertrophy
Homo sapiens, Enrichr library DisGeNET

Set type: genes associated with a disease
Resource: https://www.disgenet.org

Genes (13):
- ABCC8 (ATP binding cassette subfamily C member 8)
- AFP (alpha fetoprotein)
- AKT1 (AKT serine/threonine kinase 1)
- AKT2 (AKT serine/threonine kinase 2)
- CDKN1C (cyclin dependent kinase inhibitor 1C)
- H19 (H19 imprinted maternally expressed transcript)
- H19-ICR
- IGF2 (insulin like growth factor 2)
- KCNQ1 (potassium voltage-gated channel subfamily Q member 1)
- KCNQ1OT1 (KCNQ1 opposite strand/antisense transcript 1)
- NSD1 (nuclear receptor binding SET domain protein 1)
- PIK3CA (phosphatidylinositol-4,5-bisphosphate 3-kinase catalytic subunit alpha)
- PTEN (phosphatase and tensin homolog)
